GO term: cellular hyperosmotic salinity response
Species: Sus scrofa
Database: Gene Ontology annotations
Description: Any process that results in a change in state or activity of a cell (in terms of movement, secretion, enzyme production, gene expression, etc.) as a result of detection of, or exposure to, an increase in the concentration of salt (particularly but not exclusively sodium and chloride ions) in the environment.
Identifier: GO:0071475
Synonyms: cellular response to hyperosmotic salt stress
Parent terms: is a hyperosmotic salinity response; is a cellular response to salt stress; is a cellular hyperosmotic response
Aspect: biological process
Evidence codes: IEA electronic annotation

Genes annotated directly (1):
- AKR1B1 (aldo-keto reductase family 1 member B): involved in, IEA
